Organism: Xenopus tropicalis
Source: Alliance of Genome Resources disease annotations
Evidence codes: IEA electronic annotation

Associated genes (9):
- esr2 (estrogen receptor 2): marker via orthology, IEA based on ESR2 (Hsa)
- mlh1 (mutL homolog 1): marker via orthology, IEA based on MLH1 (Hsa)
- cdkn2b (cyclin-dependent kinase inhibitor 2B): marker via orthology, IEA based on CDKN2A (Hsa)
- esr1 (estrogen receptor 1): marker via orthology, IEA based on ESR1 (Hsa)
- tp73 (tumor protein p73): marker via orthology, IEA based on TP73 (Hsa)
- msh2 (mutS homolog 2): marker via orthology, IEA based on MSH2 (Hsa)
- fhit (fragile histidine triad): marker via orthology, IEA based on FHIT (Hsa)
- tp53 (tumor protein p53): marker via orthology, IEA based on TP53 (Hsa), Tp53 (Rno)
- chek2 (checkpoint kinase 2): implicated via orthology, IEA based on CHEK2 (Hsa)

Further genes annotated to more specific terms (46):
- akt1 (AKT serine/threonine kinase 1)
- azgp1 (provisional) (alpha-2-glycoprotein 1, zinc-binding (provisional))
- cdc25a (cell division cycle 25A)
- cdc25b (cell division cycle 25B)
- cdc25c (cell division cycle 25C)
- cxcl2 (C-X-C motif chemokine ligand 2)
- cxcl8a (C-X-C motif chemokine ligand 8a gene 1)
- cxcl8a.2 (C-X-C motif chemokine ligand 8a gene 2)
- cxcl8b.2 (C-X-C motif chemokine ligand 8b gene 2)
- il1b (interleukin 1 beta)
- LOC100490728 (major histocompatibility complex class I-related gene protein-like)
- LOC101734387 (major histocompatibility complex class I-related gene protein-like)
- LOC105946938 (interleukin-1 beta-like)
- mbl2 (mannose binding lectin 2)
- mhc1-uaa (major histocompatibility complex, class I, UA alpha chain)
- mhc1-uba1.2 (major histocompatibility complex, class 1, UB alpha chain, subfamily 1, member 2)
- mhc1-uba12 (major histocompatibility complex, class 1, UB alpha chain, subfamily 12)
- mhc1-uba13 (major histocompatibility complex, class 1, UB alpha chain, subfamily 13, member 1)
- mhc1-uba13.2 (major histocompatibility complex, class 1, UB alpha chain, subfamily 13, member 2)
- mhc1-uba13.3 (major histocompatibility complex, class 1, UB alpha chain, subfamily 13, member 3)
- mhc1-uba13.4 (major histocompatibility complex, class 1, UB alpha chain, subfamily 13, member 4)
- mhc1-uba13.5 (major histocompatibility complex, class 1, UB alpha chain, subfamily 13, member 5)
- mhc1-uba14 (major histocompatibility complex, class 1, UB alpha chain, subfamily 14)
- mhc1-uba15 (major histocompatibility complex, class 1, UB alpha chain, subfamily 15)
- mhc1-uba16 (major histocompatibility complex, class 1, UB alpha chain, subfamily 16, member 1)
- mhc1-uba16.2 (major histocompatibility complex, class 1, UB alpha chain, subfamily 16 member 2)
- mhc1-uba16.3 (major histocompatibility complex, class 1, UB alpha chain, subfamily 16, member 3)
- mhc1-uba16.4 (major histocompatibility complex, class 1, UB alpha chain, subfamily 16, member 4)
- mhc1-uba2 (major histocompatibility complex, class 1, UB alpha chain, subfamily 2, member 1)
- mhc1-uba2.2 (major histocompatibility complex, class 1, UB alpha chain, subfamily 2, member 2)
- mhc1-uba4 (major histocompatibility complex, class 1, UB alpha chain, subfamily 4)
- mhc1-uba5 (major histocompatibility complex, class 1, UB alpha chain, subfamily 5)
- mhc1-uba6 (major histocompatibility complex, class 1, UB alpha chain, subfamily 6, member 1)
- mhc1-uba7.2 (major histocompatibility complex, class 1, UB alpha chain, subfamily 7, member 2)
- mhc1-uba7.3 (major histocompatibility complex, class 1, UB alpha chain, subfamily 7, member 3)
- mhc1-uba7.4 (major histocompatibility complex, class 1, UB alpha chain, subfamily 7, member 4)
- mhc1-uba7.5 (major histocompatibility complex, class 1, UB alpha chain, subfamily 7, member 5)
- mhc1-uba7.6 (major histocompatibility complex, class 1, UB alpha chain, subfamily 7, member 6)
- mhc1-uca (major histocompatibility complex, class 1, UC alpha chain)
- mhc1-uda (major histocompatibility complex, class 1, UD alpha chain)
- mhc2-dab (major histocompatibility complex, class II, DA beta)
- mmp13l (matrix metallopeptidase 13 (collagenase 3) like)
- mr1l (major histocompatibility complex, class I-related like)
- nos3 (nitric oxide synthase 3)
- tnf (tumor necrosis factor)
- ywhaq (tyrosine 3-monooxygenase/tryptophan 5-monooxygenase activation protein theta)

Disease: vulvar disease
A female reproductive system disease that is located in the vulva.
Identifier: DOID:2059
Synonyms: vulvar diseases
Parent terms: is a female reproductive system disease
Child terms with annotated genes: vulvitis (8); Vulvar Neoplasms (38)
